Organism: Homo sapiens
Source: Harmonizome dataset GeneSigDB Published Gene Signatures
Set type: PubMedID
Association: gene-PubMedID associations by PubMedID of publication reporting gene signature
Measurement: association by data aggregation

Genes (542):
AASS, ABCA1, ABCD2, ABCE1, ACAA1, ACADL, ACOX1, ACSL4, ACSS1, ACTB, ACTN1, ACTN4, ADD1, AGPAT3, AGRN, AKR1A1, AKT1, AKT2, ALDH18A1, ALDH7A1, AMOT, ANAPC2, ANGPTL4, ANPEP, ANTXR2,
ANXA1, ANXA11, ANXA2, ANXA4, APLP2, APOE, APP, ARFRP1, ARHGAP1, ARHGAP35, ARHGEF25, ARL4A, ARL6IP1, ARMC10, ARPC2, ARPC3, ARSA, ART3, ASAP1, ATF3, ATOX1, ATP11A, ATP1B3, ATP2B2, ATP5IF1,
ATP6V1A, ATP6V1B2, ATP6V1H, ATXN10, AZIN1, B4GALNT1, B4GALT1, BAX, BIRC5, BRI3, BTG1, BTG3, BZW2, C1QB, C1QC, C5orf15, CADM1, CALM3, CAP1, CAPG, CAPN1, CAPN2, CAPN5, CARD19, CASP3,
CAST, CAVIN2, CBFB, CCDC154, CCN2, CCNG1, CCNI, CCT8, CD14, CD151, CD1D, CD24, CD27, CD320, CD34, CD68, CD74, CD9, CDC42EP4, CDH5, CDIP1, CDK4, CDKN1A, CDKN1C, CDO1,
CEBPA, CEBPB, CHMP2B, CHRNB1, CITED2, CLCA1, CLDN3, CLDN5, CLIC1, CLPTM1L, CLU, CMTM6, CNN1, CNN2, CNN3, CNPY2, COL14A1, COL15A1, COL5A2, COL9A2, COMT, CORO1A, CORO1C, COX7A2, CP,
CPT1A, CRELD2, CRK, CS, CSF1R, CSNK2A2, CSRP1, CSTB, CTNNA1, CTNNB1, CTNND1, CTSA, CTSD, CTSL, CTSS, CTTN, CX3CL1, CYB5B, CYBA, CYTH3, DAB2, DAD1, DBNL, DCTN2, DDAH2,
DDIT3, DHRS1, DHRS3, DIAPH1, DLAT, DOCK9, DPT, DUSP6, DYNC1H1, ECH1, ECI2, EFNA1, EGF, EGFR, EIF4EBP1, ELF3, ELOVL5, EMP1, EPHX1, EPS15, ERRFI1, ESYT1, ETS2, ETV4, F11R,
FADS1, FAH, FBXO6, FDPS, FKBP9, FLII, FLOT1, FOLR1, FRRS1, FTL, FXYD3, G0S2, GAB1, GABARAPL1, GADD45A, GALNT1, GALNT2, GAS6, GATA3, GATM, GBP2, GBP3, GCDH, GCH1, GCSH,
GHR, GIPC1, GJA1, GJB1, GLDC, GLG1, GM2A, GMFG, GNA12, GNAI2, GNG10, GNPNAT1, GNS, GPHN, GPN1, GPX4, GRINA, GRN, GSR, GYG1, H2AX, HACD3, HADHB, HDAC5, HES5,
HLA-A, HLA-DQA1, HLA-DRA, HP, HSDL2, HSP90AB1, HSP90B1, HSPA5, HTATIP2, ICA1, IFI16, IFNAR1, IFNGR2, IGFBP4, IGFBP5, IGFBPL1, IGHM, IGSF8, IL10RB, IL6ST, ILKAP, INHBB, ISYNA1, ITGA3, ITGA8,
ITGB1, ITGB4, ITM2B, ITM2C, ITPR2, KCNJ4, KCNK1, KCTD10, KIT, KLC1, KLF5, KPNA3, KRT19, KRT8, LAMA3, LAMA4, LAMP2, LAPTM4A, LAPTM4B, LASP1, LBP, LCN2, LCP1, LEPROT, LGALS1,
LGALS3BP, LGALSL, LGMN, LIMA1, LIPE, LITAF, LMAN1, LMNA, LORICRIN, LPAR1, LRG1, LRP10, LSP1, LSR, LTBR, LTF, LUM, LY6E, LYZ, M6PR, MACF1, MACROH2A1, MAN1A1, MAN2B1, MAPK6,
MAPKAPK2, MARCHF6, MARCKSL1, MARK2, MATR3, MAX, MBNL1, MED28, MFSD1, MGLL, MGST3, MRAP, MRPS15, MVK, MYH9, MYL12B, NAB2, NDEL1, NDN, NEDD4, NEDD4L, NFE2L3, NFIX, NFKB1, NHERF1,
NISCH, NKIRAS1, NLGN3, NMT1, NOTCH1, NPC1, NPTN, NRAS, NRP1, NSDHL, NUCB1, NUPR1, OGDH, ORMDL2, OSBPL1A, OSMR, PAXBP1, PC, PCDHGA11, PDC, PDCD4, PDHA1, PDHB, PDIA3, PDIA4,
PDIA6, PDK4, PDLIM1, PDLIM7, PECAM1, PEX6, PGAM1, PGRMC1, PIGQ, PIK3R1, PIP, PKP3, PLCG2, PLS3, PLTP, PLXNB2, PON2, POR, PPIC, PPP2CB, PRDX6, PRG2, PRKAR1A, PRKCSH, PRMT1,
PRNP, PROS1, PRUNE1, PSEN1, PSMA1, PSMA7, PSMB8, PSMC1, PSMC2, PSMC3, PSMD11, PSMD3, PSMD4, PSME1, PTHLH, PTTG1IP, QKI, RAB12, RAB24, RAB31, RAB34, RAB4A, RALB, RASIP1, RASSF1,
RB1, RBP1, RBPMS, RCAN1, RDH11, REEP6, RELA, RETREG1, RETSAT, REXO2, RHO, RHOC, RHOD, RHOJ, RHOQ, RIN2, RNASE1, RNF103, RNF5, RNH1, RRAGC, RTN4, RUNDC3A, S100A13, SAA2,
SARAF, SCARB2, SCD5, SEC11A, SEC61B, SEL1L, SEM1, SEMA6C, SEPTIN4, SERP1, SERPINB5, SERPINB9, SERPINF1, SERPING1, SF3A3, SGPL1, SHISA5, SIDT2, SIRPA, SKAP2, SKI, SKP1, SLC12A2, SLC12A7, SLC16A2,
SLC1A5, SLC25A17, SLC25A20, SLC25A4, SLC27A1, SLC27A3, SLC30A4, SLC3A2, SLC50A1, SLC5A6, SLC7A7, SLPI, SMAD1, SMAD4, SMARCA4, SMARCB1, SNORD14C, SNX12, SOCS3, SORBS1, SPG21, SPINT1, SPPL3, SPTAN1, SPTLC2,
SQLE, SQSTM1, SSRP1, ST3GAL4, ST6GAL1, ST7, STARD3, STAT3, STAT6, STX4, SUCLG2, SUMF1, SUSD6, TCF4, TEK, TFAP2C, TFRC, TGFB1, TGFB3, TGIF1, THY1, TIE1, TIMM17B, TJP1, TLN1,
TM7SF2, TMEM131, TMEM165, TMSB10, TMSB4X, TNFRSF1A, TNXB, TP53, TPM1, TPM4, TRAM1, TRIM11, TRIP6, TSC22D1, TSPAN33, TSPAN7, TSPO, TWSG1, TXNIP, TYRO3, TYROBP, UBA7, UBB, UFM1, UGDH,
UQCRQ, USE1, USP22, USP25, USP3, USP48, VASP, VCL, VEGFB, VPS26C, WFDC12, WNT5B, YWHAH, ZDHHC3, ZFAND5, ZIC2, ZNF644

Gene list: 19408105-SuppTable4
Study: PMID:19408105
Link: http://genesigdb.org/genesigdb/signaturedetail.jsp?signatureId=19408105-SuppTable4
